Organism: Arabidopsis thaliana
Source: Gene Ontology annotations
Aspect: molecular function
Evidence codes: IDA direct assay; IEA electronic annotation

Genes annotated directly (5):
- PFA-DSP1 (Phosphotyrosine protein phosphatases superfamily protein): enables, IDA PMID:35640071; IEA
- PFA-DSP2 (Phosphotyrosine protein phosphatases superfamily protein): enables, IDA PMID:35640071; IEA
- PFA-DSP3 (Tyrosine phosphatase family protein): enables, IDA PMID:35640071; IEA
- PFA-DSP4 (Phosphotyrosine protein phosphatases superfamily protein): enables, IDA PMID:35640071; IEA
- PFA-DSP5 (Phosphotyrosine protein phosphatases superfamily protein): enables, IDA PMID:35640071; IEA

GO term: inositol-1,5-bisdiphosphate-2,3,4,6-tetrakisphosphate 5-diphosphatase activity
Catalysis of the reaction: 1,5-bisdiphospho-1D-myo-inositol 2,3,4,6-tetrakisphosphate + H2O = 1-diphospho-1D-myo-inositol 2,3,4,5,6-pentakisphosphate + phosphate + H+.
Identifier: GO:0052847
Parent terms: is a inositol bisdiphosphate tetrakisphosphate diphosphatase activity
